Organism: Macaca mulatta
Source: Gene Ontology annotations
Aspect: biological process
Evidence codes: IEA electronic annotation

Genes annotated directly (1):
- SAMHD1 (SAM and HD domain containing deoxynucleoside triphosphate triphosphohydrolase 1): involved in, IEA

GO term: dATP catabolic process
The chemical reactions and pathways resulting in the breakdown of dATP, deoxyadenosine triphosphate (2'-deoxyadenosine 5'-triphosphate).
Identifier: GO:0046061
Synonyms: dATP breakdown; dATP catabolism; dATP degradation
Parent terms: is a purine deoxyribonucleotide catabolic process; is a deoxyribonucleoside triphosphate catabolic process; is a purine deoxyribonucleoside triphosphate catabolic process; is a dATP metabolic process
